# NCI-H1436

Organism: Homo sapiens
Source: Harmonizome dataset COSMIC Cell Line Gene CNV Profiles
Set type: cell line
Association: gene-cell line associations by copy number variation of gene across cell lines
Measurement: copy number variation by microarray

disease: carcinoma; classic small cell lung cancer (lung primary) (Cell Line Ontology, CLO_0007996)

Low copy number (2):
PTEN, ALG1L2
